Regulator: Dnajc2 (DnaJ heat shock protein family (Hsp40) member C2)
Species: Mus musculus
Database: RegNetwork

Targets (22):
- Cacybp (calcyclin binding protein)
- Gtpbp4 (GTP binding protein 4)
- Smc3 (structural maintenance of chromosomes 3)
- Dnttip2 (deoxynucleotidyltransferase, terminal, interacting protein 2)
- Wdr75 (WD repeat domain 75)
- Wdr43 (WD repeat domain 43)
- Esf1 (ESF1 nucleolar pre-rRNA processing protein homolog)
- Atp8b2 (ATPase, class I, type 8B, member 2)
- Zc3h15 (zinc finger CCCH-type containing 15)
- Dkc1 (dyskeratosis congenita 1, dyskerin)
- Gnl3 (guanine nucleotide binding protein nucleolar 3)
- Uchl5 (ubiquitin carboxyl-terminal esterase L5)
- Nop58 (NOP58 ribonucleoprotein)
- Rpf2 (ribosome production factor 2 homolog)
- Pum3 (pumilio RNA-binding family member 3)
- Lyar (Ly1 antibody reactive clone)
- Eif2s1 (eukaryotic translation initiation factor 2, subunit 1 alpha)
- Nmd3 (NMD3 ribosome export adaptor)
- Brix1 (BRX1, biogenesis of ribosomes)
- Dnajc21 (DnaJ heat shock protein family (Hsp40) member C21)
- Cebpz (CCAAT/enhancer binding protein zeta)
- Ssb (small RNA binding exonuclease protection factor La)
